Organism: Bos taurus
Source: Gene Ontology annotations
Aspect: molecular function
Evidence codes: IBA biological aspect of ancestor; IEA electronic annotation

Genes annotated directly (1):
- PRDM12 (PR/SET domain 12): enables, IBA; IEA

Genes annotated directly: enables, IEA (7):
NOP56, PAXBP1, PHF1, PRDM14, PRDM4, WIZ, ZNF335

GO term: histone methyltransferase binding
Binding to a histone methyltransferase enzyme.
Identifier: GO:1990226
Parent terms: is a enzyme binding
